Disease: familial melanoma
Species: Xenopus laevis
Database: Alliance of Genome Resources disease annotations
Identifier: DOID:6846
Synonyms: CMM; DNS; hereditary cutaneous melanoma; hereditary dysplastic nevus syndrome; MLM
Parent terms: is a melanoma; is a skin melanoma
Evidence codes: IEA electronic annotation

Associated genes (12):
- braf.S (B-Raf proto-oncogene, serine/threonine kinase S homeolog): implicated via orthology, IEA based on BRAF (Hsa)
- mc1r.S (melanocortin 1 receptor S homeolog): implicated via orthology, IEA based on MC1R (Hsa)
- mitf.L (melanocyte inducing transcription factor L homeolog): implicated via orthology, IEA based on MITF (Hsa)
- mitf.S (melanocyte inducing transcription factor S homeolog): implicated via orthology, IEA based on MITF (Hsa)
- braf.L (B-Raf proto-oncogene, serine/threonine kinase L homeolog): implicated via orthology, IEA based on BRAF (Hsa)
- cdk4.S (cyclin-dependent kinase 4 S homeolog): implicated via orthology, IEA based on CDK4 (Hsa)
- mc1r.L (melanocortin 1 receptor L homeolog): implicated via orthology, IEA based on MC1R (Hsa)
- stk11.S (serine/threonine kinase 11 S homeolog): implicated via orthology, IEA based on STK11 (Hsa)
- tert.L (telomerase reverse transcriptase L homeolog): implicated via orthology, IEA based on TERT (Hsa)
- pot1.L (protection of telomeres 1 L homeolog): implicated via orthology, IEA based on POT1 (Hsa)
- xrcc3.L (X-ray repair complementing defective repair in Chinese hamster cells 3 L homeolog): implicated via orthology, IEA based on XRCC3 (Hsa)
- stk11.L (serine/threonine kinase 11 L homeolog): implicated via orthology, IEA based on STK11 (Hsa)
